# West Nile fever

Organism: Saccharomyces cerevisiae S288C
Source: Alliance of Genome Resources disease annotations
Evidence codes: IEA electronic annotation

A viral infectious disease that results in infection, has material basis in West Nile virus (Orthoflavivirus nilense), which is transmitted by Culex and transmitted by Aedes mosquitoes. The infection has symptom fever, has symptom sore throat, has symptom headache, has symptom body ache, has symptom nausea, has symptom maculopapular rash and has symptom vomiting.

Associated genes (1):
- RFC1 (replication factor C subunit 1): implicated via orthology, IEA based on RFC1 (Hsa)

Identifier: DOID:2366
Synonyms: West Nile fever meningitis; West Nile Fever meningoencephalitis; West Nile Fever Myelitis; WEST NILE VIRUS, SUSCEPTIBILITY TO
Parent terms: is a Flavivirus Infections; is a Arbovirus Encephalitis
